cellular response to acidic pH
Homo sapiens, Gene Ontology annotations

Any process that results in a change in state or activity of a cell (in terms of movement, secretion, enzyme production, gene expression, etc.) as a result of a pH stimulus with pH < 7. pH is a measure of the acidity or basicity of an aqueous solution.

Identifier: GO:0071468
Parent terms: is a response to acidic pH; is a cellular response to pH
Aspect: biological process
Evidence codes: IDA direct assay; IEA electronic annotation; ISS sequence or structural similarity

Genes annotated directly (22):
- ASIC2 (acid sensing ion channel subunit 2): involved in, IEA
- CHP1 (calcineurin like EF-hand protein 1): involved in, ISS
- GNAQ (G protein subunit alpha q): involved in, IDA PMID:39753132
- GNAS (GNAS complex locus): involved in, IDA PMID:39753132
- GPR4 (G protein-coupled receptor 4): involved in, IDA PMID:39753132; IDA PMID:39799123; IDA PMID:40211064; IDA PMID:40215959; 2 more
- GPR65 (G protein-coupled receptor 65): involved in, IDA PMID:15326175; IDA PMID:20855608; IDA PMID:33478938; IDA PMID:39753132; 1 more
- GPR68 (G protein-coupled receptor 68): involved in, IDA PMID:33478938; IDA PMID:39753132; IDA PMID:40215959
- KCNK1 (potassium two pore domain channel subfamily K member 1): involved in, IEA
- KCNK15 (potassium two pore domain channel subfamily K member 15): involved in, IEA
- KCNK3 (potassium two pore domain channel subfamily K member 3): involved in, IDA PMID:22948150; IEA
- KCNK4 (potassium two pore domain channel subfamily K member 4): involved in, IDA PMID:26919430
- KCNK9 (potassium two pore domain channel subfamily K member 9): involved in, IDA PMID:22948150; IDA PMID:38630723; IEA
- PKD1L3 (polycystin 1 like 3, transient receptor potential channel interacting): involved in, ISS
- PKD2L1 (polycystin 2 like 1, transient receptor potential cation channel): involved in, ISS; IEA
- RAB11B (RAB11B, member RAS oncogene family): involved in, IDA PMID:20717956
- RAB11FIP5 (RAB11 family interacting protein 5): involved in, IDA PMID:20717956
- SCNN1A (sodium channel epithelial 1 subunit alpha): involved in, IDA PMID:16423824; IEA
- SCNN1B (sodium channel epithelial 1 subunit beta): involved in, IDA PMID:16423824; IEA
- SCNN1D (sodium channel epithelial 1 subunit delta): involved in, IDA PMID:16423824
- SCNN1G (sodium channel epithelial 1 subunit gamma): involved in, IDA PMID:16423824
- SLC9A1 (solute carrier family 9 member A1): involved in, IDA PMID:24840010; ISS
- TRPV1 (transient receptor potential cation channel subfamily V member 1): involved in, IDA PMID:11226139

Shown not to apply (1):
- PKD1L3 : involved in, ISS

Complexes and other annotated entities (2):
- Amiloride-sensitive sodium channel complex, delta-alpha-beta-gamma: involved in, IDA PMID:16423824
- Amiloride-sensitive sodium channel complex, delta-beta-gamma: involved in, IDA PMID:16423824
